# multidrug-resistant tuberculosis

Organism: Xenopus laevis
Source: Alliance of Genome Resources disease annotations
Evidence codes: IEA electronic annotation

A tuberculosis that is resistant to isoniazid and rifampicin, the two most powerful first-line anti-TB drugs.

Associated genes (2):
- foxp3.L (forkhead box P3 L homeolog): marker via orthology, IEA based on FOXP3 (Hsa)
- foxp3.S (forkhead box P3 S homeolog): marker via orthology, IEA based on FOXP3 (Hsa)

Identifier: DOID:401
Synonyms: drug-resistant tuberculosis; MDR tuberculosis; multi-drug resistant tuberculosis
Parent terms: is a tuberculosis
